# PMC4833939-13072 2016 65 MOESM9 ESM.xls-PU 1 KD SigGenes Txt-Gene AR

Organism: Homo sapiens
Source: Enrichr library Rummagene transcription factors
Set type: gene sets mined from supplementary tables of open-access papers
Resource: https://rummagene.com/

Genes (42):
- PLEKHH2 (pleckstrin homology, MyTH4 and FERM domain containing H2)
- PDGFB (platelet derived growth factor subunit B)
- PLCB2 (phospholipase C beta 2)
- IGFBP4 (insulin like growth factor binding protein 4)
- KISS1R (KISS1 receptor)
- CD53 (CD53 molecule)
- FEV (FEV transcription factor, ETS family member)
- TMEM233 (transmembrane protein 233)
- NCKAP1L (NCK associated protein 1 like)
- CD24 (CD24 molecule)
- VAV1 (vav guanine nucleotide exchange factor 1)
- GBGT1 (globoside alpha-1,3-N-acetylgalactosaminyltransferase 1 (FORS blood group))
- MT4 (metallothionein 4)
- RINL (Ras and Rab interactor like)
- TMEM158 (transmembrane protein 158)
- AIF1 (allograft inflammatory factor 1)
- RASSF5 (Ras association domain family member 5)
- IRAG2 (inositol 1,4,5-triphosphate receptor associated 2)
- HEPACAM2 (HEPACAM family member 2)
- IGDCC4 (immunoglobulin superfamily DCC subclass member 4)
- MEX3B (mex-3 RNA binding family member B)
- DHRS2 (dehydrogenase/reductase 2)
- LYZ (lysozyme)
- PPP1R16B (protein phosphatase 1 regulatory subunit 16B)
- DOCK2 (dedicator of cytokinesis 2)
- APOBR (apolipoprotein B receptor)
- SPI1 (Spi-1 proto-oncogene)
- ENPP3 (ectonucleotide pyrophosphatase/phosphodiesterase 3)
- MYO1F (myosin IF)
- PRG2 (proteoglycan 2, pro eosinophil major basic protein)
- CD33 (CD33 molecule)
- PLPPR3 (phospholipid phosphatase related 3)
- APOE (apolipoprotein E)
- WAS (WASP actin nucleation promoting factor)
- CTSS (cathepsin S)
- SIGLEC6 (sialic acid binding Ig like lectin 6)
- ACSS2 (acyl-CoA synthetase short chain family member 2)
- AEBP1 (AE binding protein 1)
- CORO1A (coronin 1A)
- GRIP1 (glutamate receptor interacting protein 1)
- CFAP95 (cilia and flagella associated protein 95)
- ARHGDIB (Rho GDP dissociation inhibitor beta)

Study: PMC4833939
